Organism: Homo sapiens
Source: miEAA, NPInter mature

microRNAs (55):
hsa-miR-548d-3p hsa-miR-548o-3p hsa-miR-4328 hsa-miR-300 hsa-miR-2052 hsa-miR-3119 hsa-miR-200a-3p hsa-miR-30a-3p hsa-miR-525-3p hsa-miR-3140-3p hsa-miR-30e-3p hsa-miR-656-3p hsa-miR-139-3p hsa-miR-146b-3p hsa-miR-4279 hsa-miR-455-3p hsa-miR-942-5p hsa-miR-513b-5p hsa-miR-3125 hsa-miR-515-3p hsa-miR-30d-3p hsa-miR-1284 hsa-miR-1324 hsa-miR-130b-3p hsa-miR-498-5p
hsa-miR-506-3p hsa-miR-548x-3p hsa-miR-361-3p hsa-miR-338-3p hsa-miR-146a-3p hsa-miR-519e-3p hsa-miR-4302 hsa-miR-124-3p hsa-miR-1283 hsa-miR-1323 hsa-miR-655-3p hsa-miR-223-3p hsa-miR-141-3p hsa-miR-889-3p hsa-miR-493-3p hsa-miR-302a-3p hsa-miR-302c-3p hsa-miR-2115-3p hsa-miR-934 hsa-miR-1305 hsa-miR-381-3p hsa-miR-369-3p hsa-miR-3127-5p hsa-miR-1910-5p hsa-miR-551b-3p
hsa-miR-514b-3p hsa-miR-3074-3p hsa-miR-193a-3p hsa-miR-1227-3p hsa-miR-3188

microRNA set: MRFAP1L1
